Irf3 (interferon regulatory factor 3)
Mus musculus, DoRothEA

Confidence scale: A (highest, curated) to E (lowest, predicted from motifs or co-expression)

Confidence A, negative mode of regulation (1):
Pura

Confidence A, positive mode of regulation (17):
- Cxcl10 (C-X-C motif chemokine ligand 10)
- Ifna1 (interferon alpha 1)
- Ifna11 (interferon alpha 11)
- Ifna12 (interferon alpha 12)
- Ifna13 (interferon alpha 13)
- Ifna14 (interferon alpha 14)
- Ifna15 (interferon alpha 15)
- Ifna16 (interferon alpha 16)
- Ifna2 (interferon alpha 2)
- Ifna4 (interferon alpha 4)
- Ifna5 (interferon alpha 5)
- Ifna6 (interferon alpha 6)
- Ifna7 (interferon alpha 7)
- Ifna9 (interferon alpha 9)
- Ifnab (interferon alpha B)
- Ifnb1 (interferon beta 1, fibroblast)
- Irf7 (interferon regulatory factor 7)
